copper ion transport (GO:0006825)
Mus musculus, miEAA, GO Annotations indirect mature

microRNAs (42):
- mmu-miR-669f-3p
- mmu-miR-881-3p
- mmu-miR-298-5p
- mmu-miR-1b-5p
- mmu-miR-466i-3p
- mmu-miR-340-5p
- mmu-miR-466i-5p
- mmu-miR-425-5p
- mmu-miR-669a-5p
- mmu-miR-467f
- mmu-miR-297a-5p
- mmu-miR-466m-3p
- mmu-miR-466k
- mmu-miR-124-3p
- mmu-miR-362-3p
- mmu-miR-466c-3p
- mmu-miR-15a-5p
- mmu-miR-466d-5p
- mmu-miR-669p-5p
- mmu-miR-466f-3p
- mmu-miR-466n-5p
- mmu-miR-669l-5p
- mmu-miR-466p-3p
- mmu-miR-1193-5p
- mmu-miR-541-5p
- mmu-miR-34b-5p
- mmu-miR-466b-3p
- mmu-miR-329-3p
- mmu-miR-324-3p
- mmu-miR-1967
- mmu-miR-136-5p
- mmu-miR-582-5p
- mmu-miR-9-5p
- mmu-miR-132-3p
- mmu-miR-379-5p
- mmu-miR-466o-3p
- mmu-miR-709
- mmu-miR-466l-5p
- mmu-miR-1839-5p
- mmu-miR-804
- mmu-miR-669f-5p
- mmu-miR-212-3p
